# estrogen metabolic process

Organism: Macaca mulatta
Source: Gene Ontology annotations
Aspect: biological process
Evidence codes: IBA biological aspect of ancestor; IEA electronic annotation; ISS sequence or structural similarity

The chemical reactions and pathways involving estrogens, C18 steroid hormones that can stimulate the development of female sexual characteristics. Also found in plants.

Genes annotated directly (7):
- CYP1D1 (cytochrome P450 family 1 subfamily D member 1): involved in, IBA
- HSD17B10 (hydroxysteroid 17-beta dehydrogenase 10): involved in, IBA; IEA
- CYP1A2 (cytochrome P450 family 1 subfamily A member 2): involved in, IBA; IEA
- LOC709234 (UDP-glucuronosyltransferase 2B19): involved in, IBA
- CYP1B1 (cytochrome P450 family 1 subfamily B member 1): involved in, IBA; IEA
- CYP1A1 (cytochrome P450 family 1 subfamily A member 1): involved in, IBA; IEA; ISS
- LOC709132: involved in, IBA

Genes annotated directly: involved in, IEA (8):
- A0A1D5Q1A9
- CYP2C18 (cytochrome P450 family 2 subfamily C member 18)
- CYP3A4 (cytochrome P450 3A64)
- CYP3A43 (cytochrome P450 family 3 subfamily A member 43)
- HSD17B4 (hydroxysteroid 17-beta dehydrogenase 4)
- HSD17B8 (hydroxysteroid 17-beta dehydrogenase 8)
- SULT1E1 (sulfotransferase family 1E member 1)
- UGT1A1 (UDP glucuronosyltransferase 1 family, polypeptide A1)

Further genes annotated to more specific terms (8):
HSD17B2, HSD17B7, HSD17B6, RDH8, CYP19A1, HSD17B12, HSD17B1, LOC720399

Identifier: GO:0008210
Synonyms: estrogen metabolism; oestrogen metabolic process; oestrogen metabolism
Parent terms: is a steroid metabolic process; is a hormone metabolic process
Child terms with annotated genes: estrogen biosynthetic process (9); estrogen catabolic process (1)
